microRNA set: RC3H1
Species: Homo sapiens
Database: miEAA, miRTarBase mature

microRNAs (38):
- hsa-miR-1247-3p
- hsa-miR-1277-5p
- hsa-miR-1305
- hsa-miR-190a-3p
- hsa-miR-218-5p
- hsa-miR-3192-5p
- hsa-miR-3606-3p
- hsa-miR-3689d
- hsa-miR-369-3p
- hsa-miR-374a-5p
- hsa-miR-374b-5p
- hsa-miR-377-5p
- hsa-miR-3924
- hsa-miR-410-3p
- hsa-miR-423-5p
- hsa-miR-4422
- hsa-miR-5011-5p
- hsa-miR-513a-3p
- hsa-miR-513c-3p
- hsa-miR-548ac
- hsa-miR-548bb-3p
- hsa-miR-548d-3p
- hsa-miR-548e-5p
- hsa-miR-548h-3p
- hsa-miR-548z
- hsa-miR-550b-3p
- hsa-miR-5580-3p
- hsa-miR-5689
- hsa-miR-5692b
- hsa-miR-5692c
- hsa-miR-6086
- hsa-miR-6134
- hsa-miR-627-3p
- hsa-miR-6799-5p
- hsa-miR-6851-5p
- hsa-miR-6880-5p
- hsa-miR-7847-3p
- hsa-miR-877-5p
